Organism: Schizosaccharomyces pombe
Source: Gene Ontology annotations
Aspect: molecular function
Evidence codes: IBA biological aspect of ancestor; IEA electronic annotation; ISS sequence or structural similarity

Genes annotated directly (1):
- dpm1: enables, IEA; ISS; IBA

GO term: dolichyl-phosphate beta-D-mannosyltransferase activity
Catalysis of the reaction: GDP-mannose + dolichyl phosphate = GDP + dolichyl D-mannosyl phosphate.
Identifier: GO:0004582
Synonyms: dolichol-phosphate-mannose synthase activity; DPM synthase activity
Parent terms: is a mannosyltransferase activity
